# reactive oxygen species biosynthetic process

Organism: Homo sapiens
Source: Gene Ontology annotations
Aspect: biological process
Evidence codes: IDA direct assay; IEA electronic annotation; IMP mutant phenotype; NAS non-traceable author statement

The chemical reactions and pathways resulting in the formation of reactive oxygen species, any molecules or ions formed by the incomplete one-electron reduction of oxygen.

Genes annotated directly (4):
- INAVA (innate immunity activator): involved in, IMP PMID:28436939
- NCF1 (neutrophil cytosolic factor 1): involved in, IEA
- NOX4 (NADPH oxidase 4): involved in, NAS (occurs in cardiac muscle cell) PMID:27525436
- TP53I3 (tumor protein p53 inducible protein 3): involved in, IDA PMID:19349281

Further genes annotated to more specific terms (9):
ACOX1, CYBA, DUOX1, DUOX2, DUOXA1, DUOXA2, MAOB, SOD1, SOD2

Identifier: GO:1903409
Synonyms: reactive oxygen species anabolism; reactive oxygen species biosynthesis; reactive oxygen species formation; reactive oxygen species synthesis
Parent terms: is a biosynthetic process; is a reactive oxygen species metabolic process
Child terms with annotated genes: hydrogen peroxide biosynthetic process (9)
